Organism: Canis lupus familiaris
Source: Gene Ontology annotations
Aspect: molecular function
Evidence codes: IBA biological aspect of ancestor; IEA electronic annotation; ISS sequence or structural similarity

Genes annotated directly (6):
- ATP6V0B (ATPase H+ transporting V0 subunit b): contributes to, IEA | enables, IEA
- ATP6V0C (ATPase H+ transporting V0 subunit c): contributes to, IEA | enables, IEA
- SLC25A14 (solute carrier family 25 member 14): enables, IBA; IEA
- UCP1 (uncoupling protein 1): enables, IBA
- UCP2 (uncoupling protein 2): enables, IBA; IEA; ISS
- UCP3 (uncoupling protein 3): enables, IBA; IEA

Genes annotated directly: enables, IEA (58):
A0A8I3MA15, A0A8I3MKT0, A0A8I3N318, A0A8I3N496, A0A8I3N5P6, A0A8I3NMI0, A0A8I3NQ83, A0A8I3NTN5, A0A8I3NUP2, A0A8I3NZZ6, A0A8I3P208, A0A8I3P3A2, A0A8I3P5G0, A0A8I3P7K9, A0A8I3P9E7, A0A8I3PC93, A0A8I3PFP3, A0A8I3PYV1, A0A8I3Q3L5, A0A8I3Q3T4, A0A8I3Q3V2, A0A8I3QA49, A0A8I3RTP7, A0A8I3RUV0, A0A8I3RXW2,
A0A8I3RYY3, A0A8I3RZC5, A0A8I3RZX0, A0A8I3S1H3, A0A8I3S4V2, A0A8I3SBB6, ATP5MC1, ATP5MC2, ATP5MC3, ATP5ME, ATP5MG, ATP5PF, ATP6, ATP6V1C1, ATP6V1C2, ATP8, E2RHH8, LOC100683222, LOC100685007, LOC100855425, LOC102151342, LOC102154372, LOC102154486, LOC102156885, LOC119866701,
LOC119872230, LOC482600, LOC610725, SLC25A11, SLC25A27, SLC25A4, SLC46A1, SLC4A11

Genes annotated directly: contributes to, IEA (5):
ATP6V0A2 ATP6V0D1 ATP6V1A ATP6V1D ATP6V1F

Further genes annotated to more specific terms (110):
SLC11A1, LETM1, GHITM, TMEM175, ATP5F1C, SLC36A2, ND3, SLC36A1, A0A8I3NXR6, SLC25A18, ATP5F1B, A0A8I3PBP9, A0A8I3PUD1, NDUFS3, SLC9A8, A0A8I3NYX1, SLC9A4, ND1, ND6, SLC15A1, A0A8I3MB71, SLC45A3, SLC9A6, ND4L, SLC47A2,
SLC9A3, ATP6V1E2, SLC9D1, ATP6V1G3, ATP6V1H, LOC102151856, A0A8I3PXG0, SLC47A1, ATP6V1B2, ATP4A, SLC2A13, ATP6V0A1, NDUFS8, A0A8I3PM93, CYTB, A0A8I3NAN5, ASIC5, NDUFV1, MT-CO1, NDUFV2, SLC32A1, SLC9A9, SLC9C2, SLC18B1, HVCN1,
MT-CO3, SLC30A1, SLC25A12, SLC18A3, NDUFS2, COX7A1, SLC30A8, SLC9C1, TCIRG1, OTOP1, ATP6V1B1, ATP6V1G2, ATP6V0A4, LOC608048, ND2, A0A8I3PSX8, ATP12A, NDUFS1, OTOP2, SLC9A7, ATP6V0D2, A0A8I3NVJ4, LOC100686848, SLC15A2, SLC45A1,
ND5, SLC9B2, NDUFS7, A0A8I3N0R2, COX2, NDUFA10, SLC9A2, UQCRFS1, A0A8I3PF02, ATP6V1E1, SLC11A2, SLC45A4, SLC38A3, SLC9A1, SLC18A1, ATP6V0E1, SLC16A3, ATP5F1D, ATP5F1E, LOC119866851, NDUFB7, LOC102152234, ATP5PO, ND4, OTOP3,
NNT, SLC18A2, SLC9A5, A0A8I3N6N7, LOC119867101, ATP6V1G1, CLCN7, ATP5F1A, CLCN3, SLC45A2

GO term: proton transmembrane transporter activity
Enables the transfer of a proton from one side of a membrane to the other.
Identifier: GO:0015078
Synonyms: hydrogen ion transmembrane transporter activity; proton transporter activity
Parent terms: is a monoatomic cation transmembrane transporter activity
Child terms with annotated genes: 3-sulfino-L-alanine: proton, glutamate antiporter activity (1); cytochrome-c oxidase activity (4); acetylcholine:proton antiporter activity (1); quinol-cytochrome-c reductase activity (2); NADH dehydrogenase (ubiquinone) activity (17); P-type proton-exporting transporter activity (2); proton-translocating NAD(P)+ transhydrogenase activity (1); proton channel activity (60); solute:proton symporter activity (15); monoamine:proton antiporter activity (4); polyamine:proton antiporter activity (1); azole:proton antiporter activity (1); proton-transporting ATPase activity, rotational mechanism (29); metal cation:proton antiporter activity (19); chloride:proton antiporter activity (2); L-glutamate:proton antiporter activity (1); glycine:proton antiporter activity (1); gamma-aminobutyric acid:proton antiporter activity (1); polyspecific organic cation:proton antiporter activity (2)
